Transcription factor: MAFF (MAF bZIP transcription factor F)
Species: Homo sapiens
Database: ChEA3 tissue library, liver
Content: genes co-expressed with the factor in samples of this tissue

Co-expressed genes (300):
FGF23, BTBD9, KCNJ3, RPS6KA6, NEUROD1, NCALD, MAP3K8, RPSAP48, NEUROD2, LRRC69, PRRG3, CHIC2, SERTAD1, CSRNP1, GADD45B, CREM, KCNJ2, ZC3H12A, PNRC1, NABP1, LYPD4, BEST1, SLITRK4, PLK3, RGS16,
GDPGP1, PSG2, COQ10B, MEAF6, AKIRIN2, CNNM2, PHACTR1, TSC22D2, SERPINB9, SINHCAFP3, SIX3, NFATC1, PLEK, ZNF121, OSTF1, DPP6, SLC26A4, BCL2A1, RAP1B, CD47, EIF1B, C16orf54, DUSP6, RP11-113I24.1, NDUFAF4,
FOXP1, RP11-354K4.1, RAB12, STX11, IL5RA, TNIP3, CCL4L2, DOK2, HLA-E, RP11-38O23.4, SHOX, SOCS3, RP11-217O12.1, NFIL3, BCL10, GABBR2, SLITRK2, WEE1, JUND, ARHGDIB, RNF168, ZNF414, CCR4, BROX, KLF6,
FERMT3, GPR183, SRGN, UPP1, TNFAIP8, DR1, TMSB4X, AC006509.7, CHMP1B, PTPRE, WIPF1, SLA2, ATF3, GJD2, CRY1, MYO3B, CRB1, SLC60A2P1, BTBD19, MAP2K3, UBE2W, TNFSF13B, MYL12A, CXCR2, TMEM71,
RP4-569D19.5, RP11-154D6.2, NR4A3, PDGFA, ZFP36, PRXL2C, ZNF688, CD300E, ELF1, CNR2, IRAK2, GADD45A, NDUFA5, MAP1LC3B, ABI1, GPSM3, NFATC2, SLC15A4, CARD19, GMFG, AL078584.1, IRF1, KCNA3, DOK1, TDRD12,
CTC-479C5.12, CEBPD, CTC-543D15.1, CDC42SE2, RBX1, MCL1, TREM1, BIN2, TNFAIP3, PELI2, ARL6IP5, ZNF367, RNF122, AC073055.2, CRBN, KAT7, FTH1P1, RFX2, LRP12, DCUN1D3, RP11-179A10.2, ME2, EVI2A, LCP2, FLI1,
SCRG1, RBFOX3, JAM3, GLIPR2, STK17B, PTGIR, MPZL3, BTN3A2, TBXAS1, CCL2, CDC42SE1, TTC33, MAGOHB, YPEL5, TSPAN2, ANKS1B, RAB33A, PRR29, UBTFL11, HDAC9, CATSPER1, MAPRE2, PADI4, SUSD1, RP5-928E24.4,
PCDHGA10, RP11-154D3.1, PHLDA1, CHST5, PIK3CG, MCEMP1, RASGRP2, CARD16, BNIP2, ZNF333, TRAPPC2, KLLN, TMEM50A, ZNF280B, SPRY2, FCER1G, GFOD1, CCNDBP1, PEAK3, HCST, MOB3A, SDC4, MMP19, MIXL1, KLF10,
MIDEAS, P2RY10, RP11-628J14.1, SMIM3, B2M, TRIB1, HES1, HEATR9, STAG2, FYB1, FRMD4B, RIPOR2, ELL, HDIP1, BIN2P1, KCNMB1, UBE2B, RAP2B, SNN, EIF4E, ELAVL3, RNASEK-C17orf49, CYRIA, CD226, TSC22D1,
XKR6, MBNL1, JUNB, MYOG, SNX20, CLEC2B, APOBEC3C, IRF8, CXCL3, CCL5, SERPINB8, RP1-34L19.1, ITGB3, JAK3, TKTL1, PIP4K2A, SRSF6, C9orf72, ARF6, HECA, FOSB, PAN3, ARPC5, RP11-473P24.2, SVIP,
KCNJ15, LMO3, CPEB1, LAT, MTHFD2P1, RSPH14, FAM76A, KIAA1210, TGIF1, ZFAND1, KB-1980E6.2, RIPK2, STXBP3, RP11-336N8.3, CCL3L3, SKAP2, CDKL1, RP11-745A24.1, FGR, LSP1, MXD1, ZNF578, SH3BGRL, HBEGF, TMEM256P2,
CTD-2062F14.2, UBXN11, ADM, NDUFA5P11, RP11-350G24.2, BANK1, MSNP1, ITGAM, CPNE5, BCDIN3D, DPPA5P4, MOB3C, CMAHP, ITM2A, RP11-44F14.1, SHOC2, RP11-175P19.2, RP11-270C12.3, ADRB2, SIRPB1, LYN, CD3G, RPS3AP35, DIMT1, MSX1
